Organism: Homo sapiens
Source: Gene Ontology annotations
Aspect: cellular component
Evidence codes: IPI physical interaction

Genes annotated directly (3):
- FBXW7 (F-box and WD repeat domain containing 7): part of, IPI with PRKN (part of frontal cortex) PMID:12628165
- PRKN: part of, IPI with FBXW7 (part of frontal cortex) PMID:12628165
- CUL1 (cullin 1): part of, IPI with PRKN (part of frontal cortex) PMID:12628165

GO term: Parkin-FBXW7-Cul1 ubiquitin ligase complex
A ubiquitin ligase complex containing Parkin (PARK2), the F-box protein FBXW7 (also called SEL-10) and a cullin from the Cul1 subfamily; substrate specificity is conferred by the F-box protein.
Identifier: GO:1990452
Synonyms: Park2-FBXW7-Cul1 complex; Parkin-FBXW7-Cul1 protein complex; Parkin/Cul1/F-box protein complex; PRKN-FBXW7-Cul1 complex
Parent terms: is a ubiquitin ligase complex
